Set: MP_ABSENT_SPLEEN
Species: Mus musculus
Database: MSigDB 2026.2.Mm, Mammalian Phenotype Ontology
Description: missing organ that functions to filter blood and to store red corpuscles and platelets
Exact source: MP:0000690

Members (28):
Ap1b1, Ccdc39, Cfc1, Chtop, Daw1, Dicer1, Dnah5, Drc1, Enkur, Fbxw9, Foxh1, Ift140, Kat6a, Megf8, Mks1, Nkx2-3, Nkx3-2, Odad3, Pbx1, Pcgf3, Pkd2, Prdm4, Rpgrip1l, Sox11, Tcf21,
Tlx1, Wt1, Zic2
